Organism: Mus musculus
Source: Alliance of Genome Resources disease annotations
Evidence codes: IEA electronic annotation; TAS traceable author statement

Associated genes (1):
- Arhgef2 (Rho/Rac guanine nucleotide exchange factor 2): implicated, TAS (Arhgef2<Gt(IST13976A8)Tigm>) PMID:28453519 | implicated via orthology, IEA based on ARHGEF2 (Hsa)

Disease: neurodevelopmental disorder with midbrain and hindbrain malformations
A syndromic intellectual disability characterized by mild microcephaly, midbrain-hindbrain malformations, decreased reflexes, impaired fine motor movements, and variable dysmorphic features that has material basis in homozygous mutation in the ARHGEF2 gene on chromosome 1q22.
Identifier: DOID:0080312
Synonyms: ARHGEF2-RELATED CONDITION; NEDMHM
Parent terms: is a autosomal recessive disease; is a syndromic intellectual disability; is a Nervous System Malformations
